# 18358739-Table1d

Organism: Homo sapiens
Source: Harmonizome dataset GeneSigDB Published Gene Signatures
Set type: PubMedID
Association: gene-PubMedID associations by PubMedID of publication reporting gene signature
Measurement: association by data aggregation

Genes (21):
NEK6 UBE2H CASP8AP2 UBE2R2 BCL2L1 NLRC4 HSPA1B DNAJA1 DNAJB9 USP38 DNAJA4 USP12 FADD DNAJB1 OSGIN1 BAG3 HSPA1A CTSC HSPA2 DNAJB4 CASP8

Study: PMID:18358739
Link: http://genesigdb.org/genesigdb/signaturedetail.jsp?signatureId=18358739-Table1d
